# Diaphragmatic hernia exomphalos corpus callosum agenesis

Organism: Homo sapiens
Source: Enrichr library Rare Diseases AutoRIF ARCHS4 Predictions
Set type: genes associated with a disease
Resource: https://amp.pharm.mssm.edu/geneshot/

Genes (200):
MEGF8, IGFBP2, FADS2, SDS, C5, DPYS, C2, KIRREL1, SLC12A4, FGFR1, CYP4A22, ACOT12, MMP15, SLCO1B1, ADH1A, SLC25A47, SMG5, NUCB1, SERPINA5, SLC22A7, ARG1, OLFML2B, SERPINA4, NID1, CD276,
F7, FTCD, TPM1, C4A, LHFPL2, FSCN1, KNG1, CLCN7, ANO6, CFHR4, PTPRS, ARHGEF17, PGM1, ADGRL2, PRTG, SMO, TNS3, ITIH4, ARFGAP1, OBSL1, F12, ITIH3, UGT2B4, SLC39A14, NAGLU,
RP4-608O15.3, SERPING1, TOM1, LAMB1, EPHX1, CFHR3, COL4A5, ABCB11, SPARC, SAA4, ABCB4, PKDCC, LAMP1, GCKR, C8A, SPHK1, SEC16B, SLC2A2, ASGR2, TRIP10, PRODH2, C9, CEMIP2, APOA5, ALB,
GYS2, ACSM5, APOC1, LZTS2, AKR1C4, PC, FGB, CHD4, MTND4P20, HPR, MST1, CPSF1, SDC2, TTYH3, ORM2, CYP2D6, SLC22A1, QPRT, LGR4, ADH4, DAG1, NDST1, CFHR2, CYFIP1, SH3PXD2B,
UROC1, ATRN, FGL1, SPEG, AGXT, HGD, TAOK2, PLG, GNMT, RCOR2, HAO2, CYP4A11, FGG, C4BPA, TAT, DOT1L, GAA, HDLBP, ANGPTL3, CDC42BPB, C8B, LAMB2, SLC38A3, ABCG8, UGT1A4,
LDHD, FIGNL2, SERPINC1, CTSZ, AOX1, CYP2C9, POR, AFM, PGLYRP2, H6PD, APOC3, CPB2, C3, ORM1, SERPINH1, NFE2L1, GJB1, RP5-966M1.6, ADAMTS7, CDH2, APOC4-APOC2, PAH, INHBC, C4B, APOC2,
PLGLB2, LAMC1, FKBP10, CFHR5, HSD17B6, HPD, PROC, HGFAC, TEAD2, PLXND1, SERPINF1, PLEKHM2, TMPRSS6, SERPINF2, ARHGEF11, HAO1, ANG, HPX, HPN, NECTIN2, HJV, MBL2, F9, ARHGEF10L, LSS,
SRC, CYP27A1, TDO2, APOH, PXDC1, C6, ALDH4A1, C3P1, FGA, AMBP, COL4A2, PTK7, ITIH1, LRP1, MAT1A, CARM1, CYP2E1, GATM, VTN, F2, CTSL, CYP2C8, TSPAN9, ITGB5, F11
